Organism: Arabidopsis thaliana
Source: Gene Ontology annotations
Aspect: molecular function
Evidence codes: IGI genetic interaction; IPI physical interaction

Genes annotated directly (5):
- SARK (Leucine-rich repeat protein kinase family protein): enables, IGI with NIK3, AT2G23950, AT5G45780 PMID:29581511
- NIK3 (NSP-interacting kinase 3): enables, IGI with AT2G23950, SARK, AT5G45780 PMID:29581511
- AT2G23950 (Leucine-rich repeat protein kinase family protein): enables, IGI with NIK3, SARK, AT5G45780 PMID:29581511
- AT3G02880 (Leucine-rich repeat protein kinase family protein): enables, IPI with AT5G10020 PMID:31147492
- AT5G45780 (Leucine-rich repeat protein kinase family protein): enables, IGI with NIK3, AT2G23950, SARK PMID:29581511

GO term: coreceptor activity
Combining with an extracellular or intracellular messenger, and in cooperation with a nearby primary receptor, initiating a change in cell activity.
Identifier: GO:0015026
Parent terms: is a signaling receptor activity
